Organism: Drosophila melanogaster
Source: Alliance of Genome Resources disease annotations
Evidence codes: IEA electronic annotation

Associated genes (8):
- Cat (Catalase): implicated via orthology, IEA based on CAT (Hsa)
- CatB (Catalase B): implicated via orthology, IEA based on CAT (Hsa)
- CG33459 (uncharacterized protein): implicated via orthology, IEA based on Prss56 (Mmu)
- CG7560 (uncharacterized protein): implicated via orthology, IEA based on MTHFR (Hsa)
- Hml (Hemolectin): marker via orthology, IEA based on MUC5AC (Hsa)
- Loxl2 (Lysyl oxidase-like 2): implicated via orthology, IEA based on LOXL1 (Hsa)
- Nos (Nitric oxide synthase): implicated via orthology, IEA based on NOS3 (Hsa)
- TfAP-2 (Transcription factor AP-2): implicated via orthology, IEA based on Tfap2b (Mmu)

Further genes annotated to more specific terms (4):
Mp, CG3328, sax, mr

Disease: angle-closure glaucoma
A glaucoma characterized by closure of the anterior chamber angle such that aqueous outflow is blocked and the intraocular pressure becomes inappropriately elevated leading to optic nerve damage and visual field loss. Angle-closure glaucoma has symptom progressive peripheral vision loss, decreased vision, and pain, redness, and headache in acute cases. Angle closure glaucoma can be caused by anatomically narrow angle, injury to the trabecular meshwork, and injuries to the anterior chamber, such as neovascularization and uveitis.
Identifier: DOID:13550
Synonyms: ACG - angle-closure glaucoma; angle closure glaucomas; closed-angle glaucoma; Narrow-Angle Glaucoma; Narrow-Angle Glaucomas; narrow cleft glaucoma
Parent terms: is a glaucoma
Child terms with annotated genes: primary angle-closure glaucoma (4)
